Transcription factor: FOXD1 (forkhead box D1)
Species: Homo sapiens
Database: ChEA3 tissue library, colon
Content: genes co-expressed with the factor in samples of this tissue

Co-expressed genes (300):
EID2, MED26, ADNP2, KCNT1, FBXO5, OVGP1, HASPIN, NKRF, YRDC, KTI12, ZIC2, ZIC5, DDN, DUSP4, AC037482.2, CBX8, MAGEA2B, AC016831.6, AMOTL2, UNC5A, MYC, AC087350.1, RP11-253M7.3, AC091180.1, CTA-276O3.4,
PHF5A, BYSL, ZBTB6, TWNK, COX6B1P5, SMG8, ZNF324, EPOP, ERCC6L, CILP2, PMAIP1, AC007279.2, GPR3, RHOQP1, AC018867.1, KRTAP2-3, RANBP6, PLD6, FGF18, TPRKBP2, SAPCD2P3, ABHD17AP3, RNF225, ZNF597, SLC3A2,
NIFKP9, RP11-224O19.4, PHF13, TBCAP3, TSSK5P, PRPS1P2, ALYREF, CBARP, RP4-756H11.4, CTC-571O20.1, ZKSCAN4, TCEA1P4, RP11-361M10.3, ADO, RP11-416A17.1, H2AX, RP11-475I24.7, RP11-602M11.4, ZNF281, ULBP3, RPS20P31, ZNF35, RP11-627K11.3, DBIL5P, BTG3,
TRIB1, ZNF263, SERTAD2, UBFD1, MARK2P17, UQCC4, CYB5D1, RP11-397G5.2, HSF2, RP11-1H8.1, ZNF668, PEX12, ATP6V1E2, FOSL1, GJB3, METRN, RP13-672B3.5, HSPA4, CDT1, MIPEPP1, RP11-231P20.5, SLC39A6, GTF3C4, TMEM201, NMU,
RPSAP52, SNRPFP4, UBE2FP3, RP11-1H8.4, DDX47, CYCSP10, ELAC2, RPL22L1, DLX2, CTU2, RP11-365D23.2, NOL6, RPUSD2, GCC1, PLK2, WNT16, RP11-667M19.4, RRN3, RNF103-CHMP3, DPRXP1, RRS1, FKBPL, RP11-87N3.6, C1QBP, MSX1,
HSPD1P10, MCM2, RP11-5P18.1, NUP188, ZBTB11, KLHL15, AC012314.19, UTP3, SCGB3A2, KANSL2, GEMIN4, PHLDA1, STIP1, NXPH4, CCT2, CDC25A, ALOXE3, RP11-691F15.1, ATP6V0E1P1, RP11-60E8.4, CCT4, NOM1, FBXW4P1, GRPEL1, YWHAG,
TMEM81, GAPDHS, BBS10, CH17-38B12.4, SUPT4H1P1, SENP3-EIF4A1, RP11-248C1.4, SUPV3L1, ZSCAN21, HSP90AB1, GPR75, MTHFD1L, CST6, CCT6A2P, NPM3, MSTO2P, RP11-479I16.2, CCNT1, DHX9, MRM2, MPP3, SPATA31H1, PDP1, GS1-124K5.12, RP11-214K3.5,
POLR3G, RP11-573D15.1, EIF5AP3, AUNIP, CRKL, ABCF2, IRS1, C13orf42, SLC7A5P1, EXOSC9, KLHL17, PHF5AP1, RP3-522J7.5, PRX, CCT8, DUSP5, TMPRSS9, MED28P1, YOD1, MEX3D, NUP93, FOXC1, KRTAP2-5P, METAP2, SNRPCP19,
CTNNAL1, RPL7P9, KIF20A, DDX28, NR2F2, AHSA1, RTN4R, DNAAF5, NDUFB1P1, QSOX2, ILF2, POLG2, DBR1, DUSP14, ZNF184, MIS18A, IRF2BP1, PSMB7, PWP2, RAC3, SNIP1, RP13-26D14.2, FSCN1, CCNE1, RSL1D1,
CHPF, BRPF1, LRRC8E, MYEOV, AC093616.4, ETF1, CNTF, TMED7-TICAM2, CFAP20, CLP1, PCGF6, NME1-NME2, BUD23, TCP1, ERH, ZNF689, USP39, MAGEA2, MED27, UNG, DBF4, PPAT, PARP2, EIF1AD, NME1,
NCAPG, PIP5K1A, RP13-638C3.6, EIF2S1, FTSJ3, ABCE1, KRTAP4-9, UTP18, NOC2L, NCAPG2, RP1-134O19.3, SRSF2, GCSH, RP11-1072C15.1, INPP5E, AMIGO3, NSMCE3, WEE1, RP11-1167A19.6, DUSP9, SLC25A1P1, ZNF77, TIMM29, ZNF8-ERVK3-1, RAD23B,
HAT1, PSMC1, TCF3P1, PBK, PRPF4, CDK5R1, YBX1, PLK4, UBE2S, POMGNT2, AF224669.3, ATP6V1C1, GPC1, CD109, PARP1, RP11-96L14.7, RBAK, CCT6A, SRRM3, POLR2C, HNRNPA0, FEN1, B3GNT4, LMNB2, H2AZ1
